CCDC88A (Homo sapiens): relations recorded in curated interaction databases

CCDC88A interacts with AAK1 (IntAct/BioGRID) [PMID 27173435]; ABTB2 (BioGRID) [PMID 33961781]; AFDN (BioGRID) [PMID 34079125]; AGPS (BioGRID) [PMID 34079125]; AKT1 (BIND/BioGRID) [PMID 15753085, 16139227]; ANKFY1 (DIP) [PMID 27281218]; ANXA1 (IntAct/BioGRID) [PMID 26496610]; ANXA7 (BioGRID) [PMID 26496610]; AP2B1 (BioGRID) [PMID 34079125]; APBB1 (IntAct) [PMID 24284412]; ARF6 (BioGRID) [PMID 34079125]; ARHGEF10 (BioGRID) [PMID 26186194]; ATF1 (BioGRID) [PMID 25192599]; ATG16L1 (BioGRID) [PMID 37689310]; AXL (IntAct/BioGRID) [PMID 35384245]; BACH2 (BioGRID) [PMID 33961781]; BAG6 (IntAct/BioGRID) [PMID 26496610]; BARD1 (BioGRID) [PMID 22990118]; BBS7 (IntAct/BioGRID) [PMID 28514442]; BMI1 (IntAct) [PMID 34316702]; BRAF (IntAct/BioGRID) [PMID 20936779]; BRINP3 (IntAct/BioGRID) [PMID 28514442]; C11orf52 (BioGRID) [PMID 34079125]; C6orf141 (IntAct/BioGRID) [PMID 28514442]; CALM1 (BioGRID) [PMID 33961781].
CCDC88A interacts with CALM2 (BioGRID) [PMID 33961781]; CALM3 (BioGRID) [PMID 33961781]; CAPG (BioGRID) [PMID 26496610]; CAV1 (BioGRID) [PMID 34079125]; CBFA2T2 (IntAct/DIP) [PMID 27281218]; CBFA2T3 (DIP) [PMID 27281218]; CCAR2 (DIP) [PMID 27281218]; CCDC136 (IntAct/BioGRID) [PMID 28514442, 33961781]; CDC42 (BioGRID) [PMID 31871319]; CELF1 (IntAct/BioGRID) [PMID 26496610]; CEP135 (BioGRID) [PMID 34079125]; CEP250 (BioGRID) [PMID 23443559]; CEP63 (IntAct) [PMID 35709258]; CETN2 (IntAct/BioGRID) [PMID 26496610]; CFAP184 (BioGRID) [PMID 33961781]; CFTR (IntAct) [PMID 36012204]; CLIP1 (BioGRID) [PMID 35271311]; CNTROB (IntAct) [PMID 35709258]; COP1 (BioGRID) [PMID 37689310]; CTNNA1 (BioGRID) [PMID 34079125]; CTNNB1 (BioGRID) [PMID 34079125]; CTSL (IntAct/BioGRID) [PMID 26186194, 28514442, 33961781]; CXADR (BioGRID) [PMID 34079125]; CYTH4 (BioGRID) [PMID 33961781]; DCTN1 (BioGRID) [PMID 28718761].
CCDC88A interacts with DENND6A (BioGRID) [PMID 34079125]; DET1 (BioGRID) [PMID 37689310]; DIRAS3 (BioGRID) [PMID 34079125]; DISC1 (IntAct/BioGRID) [PMID 17043677, 31413325]; DNAJC5 (BioGRID) [PMID 33957083]; DUSP16 (BioGRID) [PMID 33961781]; DVL3 (IntAct/BioGRID) [PMID 27173435]; DYNC1H1 (BioGRID) [PMID 28718761]; DYNLRB1 (IntAct/BioGRID) [PMID 26496610]; DYRK2 (IntAct/BioGRID) [PMID 32707033]; EGFR (BioGRID) [PMID 15882442, 25187647, 35384245]; EGLN3 (IntAct/BioGRID) [PMID 26972000]; EME1 (IntAct/BioGRID) [PMID 26496610]; EPB41L4A (BioGRID) [PMID 34079125]; EPHA1 (IntAct/BioGRID) [PMID 35384245]; ERBB2 (IntAct/BioGRID) [PMID 26496610]; EXOC1 (IntAct/BioGRID) [PMID 17043677, 31413325]; EYA4 (IntAct/BioGRID) [PMID 27173435]; FARP2 (IntAct/BioGRID) [PMID 28514442, 33961781]; FGFR1 (IntAct/BioGRID) [PMID 35384245]; FGFR2 (IntAct/BioGRID) [PMID 35384245]; FKBP6 (IntAct/BioGRID) [PMID 26186194, 28514442, 33961781]; FLOT1 (BioGRID) [PMID 34079125]; FMR1 (IntAct) [PMID 31413325]; FUBP3 (IntAct/BioGRID) [PMID 26496610].
CCDC88A interacts with FUS (BioGRID) [PMID 25192599]; GANAB (IntAct/BioGRID) [PMID 26496610]; GJA1 (BioGRID) [PMID 34079125, 35391932]; GJD3 (BioGRID) [PMID 34079125]; GNAI2 (IntAct/BioGRID) [PMID 26186194, 28514442]; GNAI3 (BioGRID) [PMID 21209316, 25187647, 26126266, 26186194]; GNB2 (BioGRID) [PMID 37689310]; GSK3A (BioGRID) [PMID 36779422]; GSK3B (BioGRID) [PMID 36779422]; HAUS2 (BioGRID) [PMID 23443559]; HDAC3 (IntAct/BioGRID) [PMID 26496610]; HERC2 (IntAct/BioGRID) [PMID 26186194, 28514442]; HEY1 (BioGRID) [PMID 27129302]; HOOK2 (IntAct) [PMID 34882091]; HOOK3 (BioGRID) [PMID 28718761]; HRAS (IntAct) [PMID 30194290]; HTT (IntAct) [PMID 17500595]; IL17RA (IntAct/BioGRID) [PMID 28514442]; INSR (BioGRID) [PMID 25187647]; IRF3 (IntAct/BioGRID) [PMID 28514442]; IWS1 (IntAct/BioGRID) [PMID 26496610]; JADE2 (IntAct/BioGRID) [PMID 26186194, 28514442, 33961781]; KCNE3 (BioGRID) [PMID 33961781]; KCNK3 (IntAct) [PMID 36012204]; KDM1A (BioGRID) [PMID 34709266].
CCDC88A interacts with KDR (BioGRID) [PMID 25187647]; KIAA1549 (BioGRID) [PMID 20936779]; KRAS (IntAct/BioGRID) [PMID 30194290, 34079125]; LAMP1 (BioGRID) [PMID 34079125]; LAMTOR1 (BioGRID) [PMID 34079125]; LATS1 (BioGRID) [PMID 34079125, 35941108]; LCK (BioGRID) [PMID 34079125]; LTK (IntAct/BioGRID) [PMID 35384245]; LUZP1 (IntAct/BioGRID) [PMID 27173435]; LYN (BioGRID) [PMID 34079125]; LZTS2 (BioGRID) [PMID 29395067]; MAD2L1 (BioGRID) [PMID 33961781]; MAGEA1 (IntAct/BioGRID) [PMID 26186194, 28514442]; MAGED2 (DIP) [PMID 27281218]; MAPRE1 (BioGRID) [PMID 35271311]; MAPRE3 (BioGRID) [PMID 34079125]; MARCKS (BioGRID) [PMID 34079125]; MAX (DIP) [PMID 27281218]; METTL21A (BioGRID) [PMID 23349634]; METTL21C (BioGRID) [PMID 23349634]; MLF1 (IntAct/BioGRID) [PMID 26186194, 28514442, 33961781]; MOB1A (BioGRID) [PMID 37536630]; MOB2 (BioGRID) [PMID 37536630]; MOB4 (BioGRID) [PMID 37536630]; NAA11 (BioGRID) [PMID 33961781].
CCDC88A interacts with NDEL1 (IntAct/BioGRID) [PMID 17043677, 31413325]; NEK4 (IntAct/BioGRID) [PMID 25798074]; NES (IntAct/BioGRID) [PMID 26496610]; NFX1 (BioGRID) [PMID 31059266]; NRAS (IntAct/BioGRID) [PMID 30194290]; NSF (IntAct/BioGRID) [PMID 26496610]; NTRK1 (BioGRID) [PMID 25921289]; NTRK2 (IntAct/BioGRID) [PMID 35384245]; NUBP1 (BioGRID) [PMID 33961781]; NUP43 (BioGRID) [PMID 26912792]; NUP62 (BioGRID) [PMID 33961781]; NUP88 (IntAct/BioGRID) [PMID 27173435]; OCLN (BioGRID) [PMID 34079125]; PARD3 (IntAct/BioGRID) [PMID 14676191, 34079125]; PAXIP1 (BioGRID) [PMID 22990118]; PDE3A (IntAct/BioGRID) [PMID 26496610]; PEG10 (BioGRID) [PMID 34467244]; PER3 (IntAct/BioGRID) [PMID 26496610]; PHF21A (BioGRID) [PMID 34709266]; PHLPP1 (BioGRID) [PMID 33397691]; PIH1D1 (IntAct) [PMID 24656813]; PIP (BioGRID) [PMID 33961781]; PKHD1 (BioGRID) [PMID 14676191, 34079125]; PKM (IntAct/BioGRID) [PMID 26496610]; PLEC (IntAct/BioGRID) [PMID 27173435].
CCDC88A interacts with POLR2J (IntAct/BioGRID) [PMID 26496610]; PPARG (IntAct) [PMID 20195357]; PPIP5K2 (IntAct/BioGRID) [PMID 27173435]; PRDM14 (IntAct/DIP) [PMID 27281218]; PRKAB1 (IntAct) [PMID 17353931]; PRKACA (IntAct/BioGRID) [PMID 20936779]; PRKDC (DIP) [PMID 27281218]; PRKN (BioGRID) [PMID 35256949]; PRMT1 (BioGRID) [PMID 34728620]; PTPN11 (IntAct) [PMID 35384245]; PTPN6 (BioGRID) [PMID 21799016]; PTPRA (IntAct/BioGRID) [PMID 27880917, 32062451]; QSER1 (IntAct/BioGRID) [PMID 27173435]; RAB11A (BioGRID) [PMID 34079125, 37232246]; RAB2A (BioGRID) [PMID 34079125]; RAB35 (BioGRID) [PMID 34079125]; RABGAP1L (BioGRID) [PMID 35320721]; RAC1 (BioGRID) [PMID 31871319]; RAC2 (BioGRID) [PMID 31871319]; RAC3 (BioGRID) [PMID 31871319]; RAN (IntAct/BioGRID) [PMID 26496610]; RAPGEF5 (IntAct/BioGRID) [PMID 28514442, 33961781]; RASSF7 (BioGRID) [PMID 26186194]; RBBP7 (BioGRID) [PMID 37689310]; RBM26 (IntAct/BioGRID) [PMID 26496610].
CCDC88A interacts with RBM4 (IntAct/BioGRID) [PMID 26496610]; RCN1 (IntAct/BioGRID) [PMID 26496610]; RCOR1 (BioGRID) [PMID 34709266]; RFTN2 (IntAct/BioGRID) [PMID 28514442, 33961781]; RGS19 (IntAct) [PMID 8524874]; RHOA (BioGRID) [PMID 31871319]; RHOB (BioGRID) [PMID 31871319, 34079125]; RHOC (BioGRID) [PMID 31871319]; RHOD (BioGRID) [PMID 31871319]; RHOF (BioGRID) [PMID 31871319]; RHOG (BioGRID) [PMID 31871319]; RHOH (BioGRID) [PMID 31871319]; RHOJ (BioGRID) [PMID 31871319]; RHOQ (BioGRID) [PMID 31871319]; RHOU (BioGRID) [PMID 31871319]; RHOV (BioGRID) [PMID 31871319]; RIGI (BioGRID) [PMID 32513696]; RND1 (BioGRID) [PMID 31871319]; RND2 (BioGRID) [PMID 31871319]; RND3 (BioGRID) [PMID 31871319]; RNF2 (DIP) [PMID 27281218]; RNF43 (BioGRID) [PMID 34702444]; RYBP (IntAct) [PMID 34316702]; S100A2 (BioGRID) [PMID 33961781]; S100A6 (BioGRID) [PMID 33961781].
CCDC88A interacts with S100P (BioGRID) [PMID 33961781]; SAR1B (BioGRID) [PMID 35844135]; SEC24B (IntAct/BioGRID) [PMID 27173435]; SEC31A (IntAct/BioGRID) [PMID 28514442]; SEPTIN10 (BioGRID) [PMID 34079125]; SFN (IntAct/BioGRID) [PMID 36931259]; SKP2 (IntAct/BioGRID) [PMID 28514442, 33961781]; SMURF1 (BioGRID) [PMID 23184937]; SNX1 (BioGRID) [PMID 15882442]; SRSF8 (IntAct/BioGRID) [PMID 26496610]; STAT3 (DIP) [PMID 27281218]; STX4 (BioGRID) [PMID 34079125]; STX6 (BioGRID) [PMID 34079125]; STX7 (BioGRID) [PMID 34079125]; TENT5C (BioGRID) [PMID 32963011]; TFDP3 (IntAct/BioGRID) [PMID 26186194, 28514442]; TPP1 (IntAct/BioGRID) [PMID 26496610]; TRIM25 (BioGRID) [PMID 29117863]; TRIM52 (BioGRID) [PMID 33961781]; TRIM67 (BioGRID) [PMID 36215168]; UBE2D2 (IntAct/BioGRID) [PMID 27173435]; URGCP (IntAct/BioGRID) [PMID 27173435]; UTP4 (BioGRID) [PMID 34079125]; VIRMA (BioGRID) [PMID 29507755]; VPS33B (BioGRID) [PMID 29778605].
CCDC88A interacts with WDR62 (IntAct/BioGRID) [PMID 26496610]; WDTC1 (BioGRID) [PMID 37689310]; WWP1 (BioGRID) [PMID 29635000]; XPO1 (BioGRID) [PMID 26673895]; YWHAB (IntAct/BioGRID) [PMID 28514442, 33961781, 35271311, 36931259]; YWHAE (IntAct/BioGRID) [PMID 26496610, 35271311, 36931259]; YWHAG (IntAct/BioGRID) [PMID 28514442, 33961781, 35271311, 36931259]; YWHAH (IntAct/BioGRID) [PMID 14676191, 28514442, 33961781, 35271311, 36931259]; YWHAQ (IntAct/BioGRID) [PMID 35271311, 36931259]; YWHAZ (IntAct/BioGRID) [PMID 35271311, 36931259]; ZBTB2 (DIP) [PMID 27281218]; ZFPL1 (BioGRID) [PMID 34079125]; ZRANB1 (BioGRID) [PMID 35944360].